Shortened PQ Interval (MP:0011954)
Mus musculus, Enrichr library KOMP2 Mouse Phenotypes 2022

Set type: genes associated with a phenotype
Resource: https://www.mousephenotype.org/

Genes (11):
- Gpbp1 (GC-rich promoter binding protein 1)
- Gsta4 (glutathione S-transferase, alpha 4)
- Elmod1 (ELMO/CED-12 domain containing 1)
- Ermp1 (endoplasmic reticulum metallopeptidase 1)
- Esrra (estrogen related receptor, alpha)
- Sorbs2 (sorbin and SH3 domain containing 2)
- Sycp3 (synaptonemal complex protein 3)
- Ano6 (anoctamin 6)
- Cldn19 (claudin 19)
- Enox1 (ecto-NOX disulfide-thiol exchanger 1)
- Cyp4b1 (cytochrome P450, family 4, subfamily b, polypeptide 1)
